ATORVASTATIN CALCIUM TRIHYDRATE
Homo sapiens, DGIdb

Targets (54):
- ABCA1 (ATP binding cassette subfamily A member 1): PharmGKB
- ABCB1 (ATP binding cassette subfamily B member 1): NCI
- ACE (angiotensin I converting enzyme): PharmGKB
- AGTR1 (angiotensin II receptor type 1): NCI, PharmGKB
- APOA5 (apolipoprotein A5): PharmGKB
- APOB (apolipoprotein B): NCI
- BDKRB2 (bradykinin receptor B2): PharmGKB
- BGLAP (bone gamma-carboxyglutamate protein): NCI
- CACNA1S (calcium voltage-gated channel subunit alpha1 S): PharmGKB
- CD40LG (CD40 ligand): NCI
- CLMN (calmin): PharmGKB
- CXCL10 (C-X-C motif chemokine ligand 10): NCI
- CYP2C19 (cytochrome P450 family 2 subfamily C member 19): PharmGKB
- CYP3A4 (cytochrome P450 family 3 subfamily A member 4): NCI
- CYP3A7 (cytochrome P450 family 3 subfamily A member 7): PharmGKB
- DRD3 (dopamine receptor D3): PharmGKB
- FAS (Fas cell surface death receptor): NCI
- FGF2 (fibroblast growth factor 2): NCI
- HLA-DRB1 (major histocompatibility complex, class II, DR beta 1): PharmGKB
- HMGCR (3-hydroxy-3-methylglutaryl-CoA reductase): inhibitor; ChEMBL, GuideToPharmacology, PharmGKB, TEND, TTD, TdgClinicalTrial
- HSPD1 (heat shock protein family D (Hsp60) member 1): NCI
- IFNL3 (interferon lambda 3): PharmGKB
- IFNL4 (interferon lambda 4 (gene/pseudogene)): PharmGKB
- IL2RA (interleukin 2 receptor subunit alpha): NCI
- ITGAM (integrin subunit alpha M): NCI
- LEPR (leptin receptor): PharmGKB
- LIPC (lipase C, hepatic type): NCI
- MAPK10 (mitogen-activated protein kinase 10): NCI
- MTHFR (methylenetetrahydrofolate reductase): PharmGKB
- MYLIP (myosin regulatory light chain interacting protein): PharmGKB
- NFE2L2 (NFE2 like bZIP transcription factor 2): DTC
- NOS1 (nitric oxide synthase 1): NCI
- NOS3 (nitric oxide synthase 3): PharmGKB
- NR1I2 (nuclear receptor subfamily 1 group I member 2): PharmGKB
- PIK3CG (phosphatidylinositol-4,5-bisphosphate 3-kinase catalytic subunit gamma): NCI
- PLAT (plasminogen activator, tissue type): NCI
- POR (cytochrome p450 oxidoreductase): PharmGKB
- PPARD (peroxisome proliferator activated receptor delta): NCI
- PRDM16 (PR/SET domain 16): PharmGKB
- RYR1 (ryanodine receptor 1): PharmGKB
- SLCO1B1 (solute carrier organic anion transporter family member 1B1): NCI
- SOAT1 (sterol O-acyltransferase 1): NCI
- TFPI (tissue factor pathway inhibitor): NCI
- TGM2 (transglutaminase 2): NCI
- TNF (tumor necrosis factor): PharmGKB
- UGT1A1 (UDP glucuronosyltransferase family 1 member A1): PharmGKB
- UGT1A10 (UDP glucuronosyltransferase family 1 member A10): PharmGKB
- UGT1A3 (UDP glucuronosyltransferase family 1 member A3): PharmGKB
- UGT1A4 (UDP glucuronosyltransferase family 1 member A4): PharmGKB
- UGT1A5 (UDP glucuronosyltransferase family 1 member A5): PharmGKB
- UGT1A6 (UDP glucuronosyltransferase family 1 member A6): PharmGKB
- UGT1A7 (UDP glucuronosyltransferase family 1 member A7): PharmGKB
- UGT1A8 (UDP glucuronosyltransferase family 1 member A8): PharmGKB
- UGT1A9 (UDP glucuronosyltransferase family 1 member A9): PharmGKB
